Organism: Homo sapiens
Source: Harmonizome dataset DisGeNET Gene-Disease Associations
Set type: disease
Association: gene-disease associations curated from genetic association studies
Measurement: genetic association by data aggregation from genome-wide association and other genetic association studies

Genes (15):
AMBN, CTNNB1, KRAS, RTL1, UVRAG, TP63, BRAF, TP53, HIF1A, PCNA, TNC, CKAP4, PDPN, MLANA, RPE65

Gene list: Calcifying Odontogenic Cyst
Link: https://www.disgenet.org/browser/0/1/0/C0206740
